# TagR1 iModulon

Organism: Pseudomonas aeruginosa PAO1
Source: iModulonDB, dataset precise364
Method: independent component analysis of an RNA expression compendium
Expression variance explained: 1.26%

Member genes:
- PA0007: hypothetical protein [Energy production and conversion]
- PA0040: hypothetical protein [Intracellular trafficking, secretion, and vesicular transport]
- PA0041: hemagglutinin [Intracellular trafficking, secretion, and vesicular transport]
- PA0045: hypothetical protein [Cell wall/membrane/envelope biogenesis]
- PA0046: hypothetical protein [Function unknown]
- PA0047: hypothetical protein [Function unknown]
- PA0050: hypothetical protein
- PA0070: hypothetical protein [Function unknown]
- tagR2 (PA0071): hypothetical protein [Function unknown]
- PA0072: hypothetical protein [Defense mechanisms]
- PA0073: ABC transporter ATP-binding protein [Defense mechanisms]
- ppkA (PA0074): serine/threonine protein kinase PpkA [Transcription]
- pppA (PA0075): serine/threonine phosphatase [Signal transduction mechanisms]
- PA0076: hypothetical protein [Function unknown]
- icmF1 (PA0077): type VI secretion protein IcmF [Function unknown]
- PA0078: hypothetical protein [Cell motility]
- PA0079: hypothetical protein [Function unknown]
- PA0080: hypothetical protein [Function unknown]
- fha1 (PA0081): Fha domain-containing protein [Signal transduction mechanisms]
- PA0082: hypothetical protein [Function unknown]
- PA0083: hypothetical protein [Function unknown]
- PA0084: hypothetical protein [Function unknown]
- hcp1 (PA0085): protein secretion apparatus assembly protein [Function unknown]
- PA0086: hypothetical protein [Function unknown]
- PA0087: hypothetical protein [Function unknown]
- PA0088: hypothetical protein [Function unknown]
- PA0089: hypothetical protein [Function unknown]
- clpV1 (PA0090): secretion protein ClpV1 [Post-translational modification, protein turnover,and chaperones]
- vgrG1 (PA0091): type VI secretion system protein VgrG [Function unknown]
- PA0092: hypothetical protein
- PA0093: hypothetical protein [Function unknown]
- PA0094: hypothetical protein [Function unknown]
- PA0095: hypothetical protein [Intracellular trafficking, secretion, and vesicular transport]
- PA0096: hypothetical protein
- PA0097: hypothetical protein [Function unknown]
- PA0098: 3-oxoacyl-ACP synthase [Cell wall/membrane/envelope biogenesis]
- PA0099: hypothetical protein [Transcription]
- PA0100: hypothetical protein [Function unknown]
- PA0101: hypothetical protein [Energy production and conversion]
- PA0126: hypothetical protein
- PA0260: hypothetical protein [Cell cycle control, cell division, chromosome partitioning]
- PA0261: hypothetical protein
- PA0262: hypothetical protein [Function unknown]
- PA0277: hypothetical protein [Post-translational modification, protein turnover,and chaperones]
- PA0466: hypothetical protein
- PA0563: hypothetical protein [Function unknown]
- PA0855: hypothetical protein [Carbohydrate transport and metabolism]
- PA0989: hypothetical protein
- PA1068: heat shock protein [Post-translational modification, protein turnover,and chaperones]
- PA1069: hypothetical protein [Post-translational modification, protein turnover,and chaperones]
- PA1395: hypothetical protein
- PA1396: two-component sensor [Signal transduction mechanisms]
- PA1451: hypothetical protein [Function unknown]
- PA1511: hypothetical protein [Function unknown]
- PA1639: hypothetical protein [Function unknown]
- PA1657: hypothetical protein [Function unknown]
- PA1658: hypothetical protein [Function unknown]
- PA1659: hypothetical protein [Function unknown]
- PA1660: hypothetical protein [Function unknown]
- PA1661: hypothetical protein [Function unknown]
- PA1664: hypothetical protein
- PA1791: hypothetical protein [Post-translational modification, protein turnover,and chaperones]
- PA1844: hypothetical protein
- PA1845: hypothetical protein
- PA2137: hypothetical protein [Signal transduction mechanisms]
- PA2205: hypothetical protein
- PA2376: transcriptional regulator [Transcription]
- PA2450: hypothetical protein [Post-translational modification, protein turnover,and chaperones]
- PA2462: hypothetical protein [Intracellular trafficking, secretion, and vesicular transport]
- PA2464: hypothetical protein
- PA2503: hypothetical protein
- PA2536: phosphatidate cytidylyltransferase [Function unknown]
- PA2537: acyltransferase [Lipid transport and metabolism]
- PA2538: hypothetical protein
- PA2539: hypothetical protein [Lipid transport and metabolism]
- PA2540: hypothetical protein [Lipid transport and metabolism]
- PA2560: hypothetical protein
- PA2581: hypothetical protein
- PA2683: serine/threonine dehydratase [Amino acid transport and metabolism]
- PA2684: hypothetical protein [Cell wall/membrane/envelope biogenesis]
- PA2685: hypothetical protein [Cell wall/membrane/envelope biogenesis]
- PA2702: hypothetical protein
- PA2703: hypothetical protein
- PA2725: chaperone [Post-translational modification, protein turnover,and chaperones]
- PA2726: radical activating enzyme [Post-translational modification, protein turnover,and chaperones]
- PA2729: hypothetical protein
- PA2773: hypothetical protein [Function unknown]
- PA2774: hypothetical protein
- PA2775: hypothetical protein [Function unknown]
- PA2791: hypothetical protein
- PA2792: hypothetical protein
- PA2793: hypothetical protein
- PA3021: hypothetical protein [Function unknown]
- PA4318: hypothetical protein [Function unknown]
- PA3291: hypothetical protein [Function unknown]
- PA3292: hypothetical protein [Function unknown]
- PA3367: hypothetical protein
- PA3483: hypothetical protein [Function unknown]
- PA3484: hypothetical protein
- PA3485: hypothetical protein
- PA3486: hypothetical protein [Function unknown]
- PA3661: hypothetical protein
- PA3715: hypothetical protein
- PA3716: hypothetical protein [Amino acid transport and metabolism]
- PA3727: hypothetical protein [Lipid transport and metabolism]
- PA3728: hypothetical protein [Transcription]
- PA3729: hypothetical protein [Function unknown]
- PA3730: hypothetical protein
- PA3731: hypothetical protein [Transcription]
- PA3850: hypothetical protein
- PA3905: hypothetical protein [Function unknown]
- PA3906: hypothetical protein
- PA3907: hypothetical protein [Function unknown]
- PA3908: hypothetical protein [Function unknown]
- PA3965: transcriptional regulator [Transcription]
- PA3990: hypothetical protein [Function unknown]
- PA4317: hypothetical protein [Function unknown]
- PA4319: hypothetical protein [Function unknown]
- PA4320: hypothetical protein [Function unknown]
- PA4321: hypothetical protein [Cell wall/membrane/envelope biogenesis]
- PA4322: hypothetical protein [Function unknown]
- PA4323: hypothetical protein [Function unknown]
- PA4487: hypothetical protein [Function unknown]
- PA4488: hypothetical protein [Function unknown]
- PA4489: hypothetical protein [Function unknown]
- PA4490: hypothetical protein [Function unknown]
- PA4491: hypothetical protein [Function unknown]
- PA4586: hypothetical protein
- PA4677: hypothetical protein [Amino acid transport and metabolism]
- PA5033: hypothetical protein
- PA5113: hypothetical protein [Function unknown]
- PA5114: hypothetical protein [Function unknown]
- PA5136: hypothetical protein
- PA5183a: hypothetical protein [Signal transduction mechanisms]
- PA5441: hypothetical protein [Function unknown]

Regulator: TagR1 or Sfa2
Function: H1-Type VI secretion system
Category: Secretion System
Overlap with the known regulon: precision 74%, recall 21%
